Organism: Saccharomyces cerevisiae S288C
Source: Gene Ontology annotations
Aspect: biological process
Evidence codes: IDA direct assay; IEA electronic annotation; IMP mutant phenotype

Genes annotated directly (8):
- SPO11 (DNA topoisomerase (ATP-hydrolyzing)): involved in, IDA PMID:9039264
- SRS2 (DNA helicase SRS2): involved in, IMP PMID:23770697
- AMA1 (Ama1p): involved in, IMP PMID:11114178
- RAD50 (MRX complex DNA-binding subunit): involved in, IEA
- SPO1 (putative carboxylic ester hydrolase): involved in, IMP PMID:10855497
- SPO12 (Spo12p): involved in, IMP PMID:7021311
- PDS1 (securin): involved in, IMP PMID:19001291
- MSH4 (MutS family protein MSH4): involved in, IEA

Further genes annotated to more specific terms (87):
- ARP1 (actin-related protein 1)
- ARP10 (Arp10p)
- CDC28 (cyclin-dependent serine/threonine-protein kinase CDC28)
- CDC5 (polo kinase CDC5)
- CDC55 (protein phosphatase 2A regulatory subunit CDC55)
- CDC7 (serine/threonine protein kinase CDC7)
- CSM1 (Csm1p)
- CSM4 (Csm4p)
- CST9 (SUMO ligase CST9)
- DMC1 (recombinase DMC1)
- DSN1 (MIND complex subunit DSN1)
- ECM11 (Ecm11p)
- FUN30 (DNA-dependent ATPase FUN30)
- GMC2 (Gmc2p)
- HED1 (Hed1p)
- HFM1 (DNA helicase)
- HOP1 (Hop1p)
- HOP2 (Hop2p)
- HRR25 (serine/threonine protein kinase HRR25)
- IPL1 (aurora kinase)
- JNM1 (Jnm1p)
- KRE28 (Kre28p)
- LDB18 (Ldb18p)
- LRS4 (Lrs4p)
- MAM1 (Mam1p)
- MCM21 (Mcm21p)
- MEC1 (protein kinase MEC1)
- MEI5 (Mei5p)
- MER1 (Mer1p)
- MHF1 (Mhf1p)
- MHF2 (Mhf2p)
- MLH1 (mismatch repair ATPase MLH1)
- MLH2 (mismatch repair protein MLH2)
- MLH3 (mismatch repair protein MLH3)
- MMS4 (Mms4p)
- MND1 (Mnd1p)
- MND2 (Mnd2p)
- MPS2 (Mps2p)
- MPS3 (Mps3p)
- MRE11 (MRX complex nuclease subunit)
- MSC1 (double-strand break repair enhancer MSC1)
- MSC3 (Msc3p)
- MSC6 (Msc6p)
- MSC7 (meiotic recombination directing protein)
- MSH2 (mismatch repair ATPase MSH2)
- MSH5 (MutS family protein MSH5)
- MUS81 (Mus81p)
- NDJ1 (Ndj1p)
- NIP100 (Nip100p)
- PCH2 (Pch2p)
- PDS5 (sister chromatid cohesion factor PDS5)
- RAD1 (ssDNA endodeoxyribonuclease RAD1)
- RAD17 (Rad17p)
- RAD24 (Rad24p)
- RAD51 (recombinase RAD51)
- RAD52 (recombinase RAD52)
- RAD54 (DNA-dependent ATPase RAD54)
- RAD55 (putative DNA-dependent ATPase RAD55)
- RDH54 (DNA-dependent ATPase RDH54)
- REC102 (Rec102p)
- REC104 (Rec104p)
- REC107 (Rec107p)
- REC114 (Rec114p)
- REC8 (Rec8p)
- RED1 (Red1p)
- RFA1 (replication factor A subunit protein RFA1)
- RFA2 (Rfa2p)
- RFA3 (Rfa3p)
- RIM4 (Rim4p)
- RMR1 (Rmr1p)
- SAE3 (Sae3p)
- SCP160 (Scp160p)
- SEN1 (DNA/RNA helicase SEN1)
- SET1 (histone methyltransferase SET1)
- SKI8 (SKI complex subunit WD repeat protein SKI8)
- SLX4 (Slx4p)
- SMC3 (cohesin subunit SMC3)
- SPO16 (Spo16p)
- SPO22 (Spo22p)
- TOP2 (DNA topoisomerase 2)
- TOP3 (DNA topoisomerase 3)
- TUB1 (alpha-tubulin TUB1)
- TUB3 (alpha-tubulin TUB3)
- YCG1 (condensin subunit YCG1)
- YCS4 (condensin subunit YCS4)
- ZIP1 (Zip1p)
- ZIP2 (Zip2p)

GO term: meiosis I
The first meiotic nuclear division in which homologous chromosomes are paired and segregated from each other, producing two haploid daughter nuclei.
Identifier: GO:0007127
Synonyms: meiosis I nuclear division
Parent terms: is a meiosis I cell cycle process; is a meiotic nuclear division
Child terms with annotated genes: achiasmate meiosis I (1); reciprocal meiotic recombination (64); dynein-driven meiotic oscillatory nuclear movement (5); homologous chromosome segregation (41)
